Organism: Mus musculus (genes given as human orthologs)
Source: Harmonizome dataset MPO Gene-Phenotype Associations
Set type: phenotype
Association: gene-phenotype associations from phenotyping studies of knockout mice
Measurement: association by various assays depending on phenotype

Genes (7):
- ABCG1 (ATP binding cassette subfamily G member 1)
- ADGRF5 (adhesion G protein-coupled receptor F5)
- LDLR (low density lipoprotein receptor)
- MAPKAPK2 (MAPK activated protein kinase 2)
- NPC1 (NPC intracellular cholesterol transporter 1)
- PLA2G15 (phospholipase A2 group XV)
- SMPD1 (sphingomyelin phosphodiesterase 1)

Gene list: abnormal macrophage derived foam cell morphology
any structural anomaly of a type of macrophage containing lipids in small vacuoles and typically seen in atherolosclerotic lesions, as well as other conditions (Mammalian Phenotype Ontology, MP_0008243)
Link: http://www.informatics.jax.org/searches/Phat.cgi?id=MP:0008243
